sulfonylurea receptor binding
Homo sapiens, Gene Ontology annotations

Binding to a sulfonylurea receptor, a regulatory subunit of the ATP-sensitive potassium ion channel.

Identifier: GO:0017098
Synonyms: sulphonylurea receptor binding
Parent terms: is a signaling receptor binding
Aspect: molecular function
Evidence codes: IEA electronic annotation

Genes annotated directly (2):
- HSP90AA1 (heat shock protein 90 alpha family class A member 1): enables, IEA
- KCNJ8 (potassium inwardly rectifying channel subfamily J member 8): enables, IEA
